Organism: Homo sapiens
Source: miEAA, NPInter precursor

microRNAs (11):
hsa-mir-107 hsa-mir-137 hsa-mir-148a hsa-mir-148b hsa-mir-150 hsa-mir-196a-2 hsa-mir-206 hsa-mir-29c hsa-mir-32 hsa-mir-448 hsa-mir-6838

microRNA set: H3F3B
